Set: HP_ABNORMAL_FETAL_GASTROINTESTINAL_SYSTEM_MORPHOLOGY
Species: Homo sapiens
Database: MSigDB 2026.2.Hs, Human Phenotype Ontology
Description: Abnormal fetal gastrointestinal system morphology. An anomalous structural finding of the fetal gastrointestinal system. Terms in this subhierarchy are restricted to findings that can only be observed in the prenatal period. Other HPO terms can also be used to describe fetal phenotypes. []
Exact source: HP:0034207

Members (23):
- ADGRG6 (adhesion G protein-coupled receptor G6)
- EIF5A (eukaryotic translation initiation factor 5A)
- FBXO22 (F-box protein 22)
- GNB2 (G protein subunit beta 2)
- HSD17B4 (hydroxysteroid 17-beta dehydrogenase 4)
- KIF26A (kinesin family member 26A)
- KMT2D (lysine methyltransferase 2D)
- LBR (lamin B receptor)
- MDFIC (MyoD family inhibitor domain containing)
- MED16 (mediator complex subunit 16)
- NEXN (nexilin F-actin binding protein)
- NPC1 (NPC intracellular cholesterol transporter 1)
- NPC2 (NPC intracellular cholesterol transporter 2)
- NUP88 (nucleoporin 88)
- PIGY (phosphatidylinositol glycan anchor biosynthesis class Y)
- PTH1R (parathyroid hormone 1 receptor)
- RHD (Rh blood group D antigen)
- THOC2 (THO complex subunit 2)
- TRIP11 (thyroid hormone receptor interactor 11)
- UGGT1 (UDP-glucose glycoprotein glucosyltransferase 1)
- ZBTB42 (zinc finger and BTB domain containing 42)
- ZIC3 (Zic family zinc finger 3)
- ZNF699 (zinc finger protein 699)
